Organism: Homo sapiens
Source: DSigDB
Evidence: PubChem bioassay activity

Targets (1):
- CYP3A4 (cytochrome P450 family 3 subfamily A member 4): Potency 19.9526 uM

Compound: d-Berbamine
